# NCIH1341

Organism: Homo sapiens
Source: Harmonizome dataset CCLE Cell Line Gene Mutation Profiles
Set type: cell line
Association: gene-cell line associations by mutation of gene in cell line
Measurement: gene mutation by hybrid capture sequencing

disease: carcinoma; small cell lung cancer (lung primary) (Cell Line Ontology, CLO_0007988)

Genes (85):
- BRCA2 (BRCA2 DNA repair associated)
- CLTCL1 (clathrin heavy chain like 1)
- MYLK (myosin light chain kinase)
- GRIA3 (glutamate ionotropic receptor AMPA type subunit 3)
- RUNX1T1 (RUNX1 partner transcriptional co-repressor 1)
- MYLK3 (myosin light chain kinase 3)
- PTPN22 (protein tyrosine phosphatase non-receptor type 22)
- CEP43 (centrosomal protein 43)
- BCR (BCR activator of RhoGEF and GTPase)
- TSSK3 (testis specific serine kinase 3)
- EPHA6 (EPH receptor A6)
- ADAM28 (ADAM metallopeptidase domain 28)
- ASPH (aspartate beta-hydroxylase)
- RASGRF1 (Ras protein specific guanine nucleotide releasing factor 1)
- KLK7 (kallikrein related peptidase 7)
- NEK3 (NIMA related kinase 3)
- PIK3CA (phosphatidylinositol-4,5-bisphosphate 3-kinase catalytic subunit alpha)
- FLNC (filamin C)
- TEC (tec protein tyrosine kinase)
- ADCK1 (aarF domain containing kinase 1)
- MAML3 (mastermind like transcriptional coactivator 3)
- FGFR3 (fibroblast growth factor receptor 3)
- NEK9 (NIMA related kinase 9)
- PGGT1B (protein geranylgeranyltransferase type I subunit beta)
- NR1H2 (nuclear receptor subfamily 1 group H member 2)
- PRKDC (protein kinase, DNA-activated, catalytic subunit)
- ALPK2 (alpha kinase 2)
- FZD1 (frizzled class receptor 1)
- PIK3C2G (phosphatidylinositol-4-phosphate 3-kinase catalytic subunit type 2 gamma)
- NCAM1 (neural cell adhesion molecule 1)
- STK31 (serine/threonine kinase 31)
- ADAM17 (ADAM metallopeptidase domain 17)
- CSMD3 (CUB and Sushi multiple domains 3)
- CREB3L2 (cAMP responsive element binding protein 3 like 2)
- SETDB1 (SET domain bifurcated histone lysine methyltransferase 1)
- LAMA1 (laminin subunit alpha 1)
- ACACA (acetyl-CoA carboxylase alpha)
- CSPG4 (chondroitin sulfate proteoglycan 4)
- CACNB2 (calcium voltage-gated channel auxiliary subunit beta 2)
- AKAP9 (A-kinase anchoring protein 9)
- ITPR2 (inositol 1,4,5-trisphosphate receptor type 2)
- TP63 (tumor protein p63)
- TAOK1 (TAO kinase 1)
- PAX3 (paired box 3)
- TGFB2 (transforming growth factor beta 2)
- PIK3C2B (phosphatidylinositol-4-phosphate 3-kinase catalytic subunit type 2 beta)
- BNIP3 (BCL2 interacting protein 3)
- VEGFC (vascular endothelial growth factor C)
- PKN2 (protein kinase N2)
- STK25 (serine/threonine kinase 25)
- MAPKBP1 (mitogen-activated protein kinase binding protein 1)
- RPS6KA5 (ribosomal protein S6 kinase A5)
- PTK6 (protein tyrosine kinase 6)
- COQ8A (coenzyme Q8A)
- ILK (integrin linked kinase)
- MSH3 (mutS homolog 3)
- MAP4K2 (mitogen-activated protein kinase kinase kinase kinase 2)
- HNF1A (HNF1 homeobox A)
- MAML2 (mastermind like transcriptional coactivator 2)
- TSSK2 (testis specific serine kinase 2)
- NOTCH4 (notch receptor 4)
- PEX5L (peroxisomal biogenesis factor 5 like)
- FLI1 (Fli-1 proto-oncogene, ETS transcription factor)
- HIPK4 (homeodomain interacting protein kinase 4)
- WIF1 (Wnt inhibitory factor 1)
- MTUS2 (microtubule associated scaffold protein 2)
- CSNK1G3 (casein kinase 1 gamma 3)
- SLC6A8 (solute carrier family 6 member 8)
- NFIA (nuclear factor I A)
- RPS6KL1 (ribosomal protein S6 kinase like 1)
- NFATC1 (nuclear factor of activated T cells 1)
- PAX5 (paired box 5)
- TNFRSF18 (TNF receptor superfamily member 18)
- TTN (titin)
- PMS1 (PMS1 homolog 1, mismatch repair system component)
- DYRK1A (dual specificity tyrosine phosphorylation regulated kinase 1A)
- RECQL4 (RecQ like helicase 4)
- ETV1 (ETS variant transcription factor 1)
- GSDME (gasdermin E)
- ERC1 (ELKS/RAB6-interacting/CAST family member 1)
- PPP3R1 (protein phosphatase 3 regulatory subunit B, alpha)
- NAV3 (neuron navigator 3)
- PMS2 (PMS1 homolog 2, mismatch repair system component)
- POU5F1B (POU class 5 homeobox 1B)
- CXCR2 (C-X-C motif chemokine receptor 2)
